PIP2(18:0/18:3(6Z,9Z,12Z))
Homo sapiens, Harmonizome dataset HMDB Metabolites of Enzymes

Link: http://www.hmdb.ca/metabolites/HMDB10065
Set type: metabolite
Association: protein-metabolite associations by manual literature curation
Measurement: association by literature curation

Genes (80):
- ACAP1 (ArfGAP with coiled-coil, ankyrin repeat and PH domains 1)
- ASAP1 (ArfGAP with SH3 domain, ankyrin repeat and PH domain 1)
- ATP10A (ATPase phospholipid transporting 10A (putative))
- ATP10B (ATPase phospholipid transporting 10B (putative))
- ATP10D (ATPase phospholipid transporting 10D (putative))
- ATP11A (ATPase phospholipid transporting 11A)
- ATP11B (ATPase phospholipid transporting 11B (putative))
- ATP11C (ATPase phospholipid transporting 11C (ATP11C blood group))
- ATP8A1 (ATPase phospholipid transporting 8A1)
- ATP8A2 (ATPase phospholipid transporting 8A2)
- ATP8B1 (ATPase phospholipid transporting 8B1)
- ATP8B2 (ATPase phospholipid transporting 8B2)
- ATP8B3 (ATPase phospholipid transporting 8B3)
- ATP8B4 (ATPase phospholipid transporting 8B4 (putative))
- ATP9A (ATPase phospholipid transporting 9A)
- CAVIN2 (caveolae associated protein 2)
- INPP5D (inositol polyphosphate-5-phosphatase D)
- INPPL1 (inositol polyphosphate phosphatase like 1)
- PIGA (phosphatidylinositol glycan anchor biosynthesis class A)
- PIGB (phosphatidylinositol glycan anchor biosynthesis class B)
- PIGC (phosphatidylinositol glycan anchor biosynthesis class C)
- PIGF (phosphatidylinositol glycan anchor biosynthesis class F)
- PIGG (phosphatidylinositol glycan anchor biosynthesis class G (EMM blood group))
- PIGH (phosphatidylinositol glycan anchor biosynthesis class H)
- PIGL (phosphatidylinositol glycan anchor biosynthesis class L)
- PIGM (phosphatidylinositol glycan anchor biosynthesis class M)
- PIGN (phosphatidylinositol glycan anchor biosynthesis class N)
- PIGO (phosphatidylinositol glycan anchor biosynthesis class O)
- PIGQ (phosphatidylinositol glycan anchor biosynthesis class Q)
- PIGS (phosphatidylinositol glycan anchor biosynthesis class S)
- PIGT (phosphatidylinositol glycan anchor biosynthesis class T)
- PIGU (phosphatidylinositol glycan anchor biosynthesis class U)
- PIGV (phosphatidylinositol glycan anchor biosynthesis class V)
- PIGW (phosphatidylinositol glycan anchor biosynthesis class W)
- PIGX (phosphatidylinositol glycan anchor biosynthesis class X)
- PIGY (phosphatidylinositol glycan anchor biosynthesis class Y)
- PIGZ (phosphatidylinositol glycan anchor biosynthesis class Z (Gwada blood group))
- PIK3C3 (phosphatidylinositol 3-kinase catalytic subunit type 3)
- PIK3CA (phosphatidylinositol-4,5-bisphosphate 3-kinase catalytic subunit alpha)
- PIK3CB (phosphatidylinositol-4,5-bisphosphate 3-kinase catalytic subunit beta)
- PIK3CD (phosphatidylinositol-4,5-bisphosphate 3-kinase catalytic subunit delta)
- PIK3CG (phosphatidylinositol-4,5-bisphosphate 3-kinase catalytic subunit gamma)
- PIP4P1 (phosphatidylinositol-4,5-bisphosphate 4-phosphatase 1)
- PIP4P2 (phosphatidylinositol-4,5-bisphosphate 4-phosphatase 2)
- PISD (phosphatidylserine decarboxylase)
- PITPNA (phosphatidylinositol transfer protein alpha)
- PITPNB (phosphatidylinositol transfer protein beta)
- PITPNC1 (phosphatidylinositol transfer protein cytoplasmic 1)
- PITPNM1 (phosphatidylinositol transfer protein membrane associated 1)
- PITPNM2 (phosphatidylinositol transfer protein membrane associated 2)
- PITPNM3 (PITPNM family member 3)
- PLA1A (phospholipase A1 member A)
- PLCB1 (phospholipase C beta 1)
- PLCB2 (phospholipase C beta 2)
- PLCB3 (phospholipase C beta 3)
- PLCB4 (phospholipase C beta 4)
- PLCD1 (phospholipase C delta 1)
- PLCD3 (phospholipase C delta 3)
- PLCD4 (phospholipase C delta 4)
- PLCE1 (phospholipase C epsilon 1)
- PLCG1 (phospholipase C gamma 1)
- PLCG2 (phospholipase C gamma 2)
- PLCH1 (phospholipase C eta 1)
- PLCH2 (phospholipase C eta 2)
- PLCXD1 (phosphatidylinositol specific phospholipase C X domain containing 1)
- PLCXD2 (phosphatidylinositol specific phospholipase C X domain containing 2)
- PLCXD3 (phosphatidylinositol specific phospholipase C X domain containing 3)
- PLCZ1 (phospholipase C zeta 1)
- PLEKHA8 (pleckstrin homology domain containing A8)
- PLSCR1 (phospholipid scramblase 1)
- PLSCR2 (phospholipid scramblase 2)
- PLSCR3 (phospholipid scramblase 3)
- PLSCR4 (phospholipid scramblase 4)
- PLSCR5 (phospholipid scramblase family member 5)
- PLTP (phospholipid transfer protein)
- PREX1 (phosphatidylinositol-3,4,5-trisphosphate dependent Rac exchange factor 1)
- PTDSS1 (phosphatidylserine synthase 1)
- PTDSS2 (phosphatidylserine synthase 2)
- PTEN (phosphatase and tensin homolog)
- TPTE2 (transmembrane phosphoinositide 3-phosphatase and tensin homolog 2)
